Phenotype: Acne inversa
Species: Homo sapiens
Database: Human Phenotype Ontology gene annotations
Description: A chronic skin condition involving the inflammation of the apocrine sweat glands, forming pimple-like bumps known as abscesses.
Identifier: HP:0040154
Synonyms: Hidradenitis suppurativa; Pyoderma fistulans significa; Smoker's boils; Verneuil's disease
Parent terms: is a Acne

Genes with this phenotype in their diseases (13):
- GJB2 (gap junction protein beta 2): KID syndrome (ORPHA:477, very rare)
- GJB6 (gap junction protein beta 6): KID syndrome (ORPHA:477, very rare)
- HYOU1 (hypoxia up-regulated 1): granulocytopenia with immunoglobulin abnormality (OMIM:233600, 1/1)
- IKBKB (inhibitor of nuclear factor kappa B kinase subunit beta): immunodeficiency 15a (OMIM:618204, 1/4)
- KDF1 (keratinocyte differentiation factor 1): ectodermal dysplasia 12, hypohidrotic/hair/tooth/nail type (OMIM:617337, 6/6)
- KRT5 (keratin 5): Dowling-Degos disease (ORPHA:79145, occasional)
- MEFV (MEFV innate immunity regulator, pyrin): Sweet syndrome (ORPHA:3243, occasional); Sweet syndrome (OMIM:608068, 1/3)
- NCSTN (nicastrin): acne inversa, familial, 1 (OMIM:142690)
- POFUT1 (protein O-fucosyltransferase 1): Dowling-Degos disease (ORPHA:79145, occasional)
- POGLUT1 (protein O-glucosyltransferase 1): Dowling-Degos disease (ORPHA:79145, occasional)
- PSEN1 (presenilin 1): acne inversa, familial, 3 (OMIM:613737)
- PSENEN (presenilin enhancer, gamma-secretase subunit): acne inversa, familial, 2 (OMIM:613736, 3/3); Dowling-Degos disease (ORPHA:79145, occasional)
- PTPN6 (protein tyrosine phosphatase non-receptor type 6): Sweet syndrome (ORPHA:3243, occasional)
